GO term: bacteriocin immunity
Species: Escherichia coli K-12
Database: Gene Ontology annotations
Description: A process that mediates resistance to a bacteriocin: any of a heterogeneous group of polypeptide antibiotics that are secreted by certain bacterial strains and are able to kill cells of other susceptible (frequently related) strains after adsorption at specific receptors on the cell surface. They include the colicins, and their mechanisms of action vary.
Identifier: GO:0030153
Parent terms: is a toxin metabolic process
Aspect: biological process
Evidence codes: IMP mutant phenotype

Genes annotated directly (2):
- cbrA (colicin M resistance protein): acts upstream of or within, IMP PMID:22773789
- cbrC (PF03691 family colicin E2 tolerance protein CbrC): acts upstream of or within, IMP PMID:20418396
